GO term: negative regulation of oskar mRNA translation
Species: Drosophila melanogaster
Database: Gene Ontology annotations
Description: Any process that stops, prevents or reduces the rate that oskar mRNAs are effectively translated into protein.
Identifier: GO:0007319
Synonyms: down regulation of oskar mRNA translation; down-regulation of oskar mRNA translation; downregulation of oskar mRNA translation
Parent terms: is a negative regulation of translation; is a regulation of oskar mRNA translation
Aspect: biological process
Evidence codes: IDA direct assay; IGI genetic interaction; IMP mutant phenotype; NAS non-traceable author statement; TAS traceable author statement

Genes annotated directly (9):
- apt (apontic): involved in, IGI with bru1 PMID:10021333; NAS PMID:12655640
- BicC (Bicaudal C): involved in, TAS PMID:10449356; TAS PMID:11700288; TAS PMID:12655640
- bru1 (bruno 1): involved in, TAS PMID:11700288; NAS PMID:12414187; IGI with osk PMID:12538512; NAS PMID:12655640; 2 more
- cup (cup): involved in, IMP PMID:14691132; IDA PMID:16469699
- elav (embryonic lethal abnormal vision): involved in, NAS PMID:10893231
- heph (hephaestus): involved in, IMP PMID:19131435
- Hrb27C (Heterogeneous nuclear ribonucleoprotein at 27C): involved in, TAS PMID:11700288
- krimp (krimper): involved in, IMP PMID:17428915
- smg (smaug): involved in, IMP (has input osk; occurs in germ plasm; negatively regulates germ plasm assembly; negatively regulates germ cell proliferation) PMID:38608012
